Relations of Homo sapiens CDK2 in curated interaction databases, through Pathway Commons (part 2 of 2)

CDK2 interacts with MT1E (BioGRID) [PMID 25852190]; MTHFD1 (IntAct/BioGRID) [PMID 17353931, 21319273]; MTRFR (IntAct/BioGRID) [PMID 21988832]; MUS81 (BioGRID) [PMID 33961781]; MYBL2 (BioGRID/HPRD) [PMID 9840932, 10095772, 10593981, 11264176]; MYC (BIND) [PMID 12808131]; MYCN (BIND) [PMID 16139224]; MYH10 (BioGRID) [PMID 21319273]; MYH8 (IntAct) [PMID 17353931]; MYH9 (IntAct/BioGRID) [PMID 21319273, 26496610]; MYL12B (BioGRID) [PMID 21319273]; MYL6 (BioGRID) [PMID 21319273]; MYO18A (IntAct/BioGRID) [PMID 26496610]; MYO1B (IntAct/BioGRID) [PMID 26496610]; MYO1C (IntAct/BioGRID) [PMID 26496610]; MYO5A (IntAct/BioGRID) [PMID 26496610]; MYO6 (IntAct/BioGRID) [PMID 26496610]; MYOD1 (HPRD) [PMID 9710583]; MYOF (BioGRID) [PMID 21319273]; NAA25 (IntAct/BioGRID) [PMID 17353931]; NAA40 (BioGRID) [PMID 33916271]; NACA2 (BioGRID) [PMID 21319273]; NAP1L1 (BioGRID) [PMID 21319273]; NASP (BioGRID) [PMID 21319273]; NAXD (IntAct/BioGRID) [PMID 26496610].
CDK2 interacts with NBN (BioGRID) [PMID 22231403]; NCBP2AS2 (BioGRID) [PMID 21319273]; NCOR2 (BioGRID) [PMID 18838553]; NEDD8 (IntAct/BioGRID) [PMID 17353931]; NFYA (BioGRID/HPRD) [PMID 12857729, 24407240]; NFYB (BioGRID) [PMID 12857729]; NFYC (BioGRID) [PMID 12857729]; NOBOX (BioGRID) [PMID 33961781]; NOMO1 (BioGRID) [PMID 21319273]; NONO (IntAct/DIP) [PMID 24358021]; NOP2 (BioGRID) [PMID 26344197]; NPAT (BioGRID/HPRD) [PMID 9472014, 10995387]; NPDC1 (BioGRID/HPRD) [PMID 11042687]; NPEPPS (BioGRID) [PMID 21319273]; NPM1 (BioGRID/HPRD) [PMID 11278991, 18243139]; NR2C2 (BioGRID) [PMID 30463901]; NTNG1 (BioGRID) [PMID 33961781]; NTRK1 (BioGRID) [PMID 25921289]; NUMA1 (BioGRID) [PMID 21319273]; OAT (BioGRID) [PMID 21319273]; OFD1 (IntAct/BioGRID) [PMID 26638075]; OGT (IntAct/BioGRID) [PMID 17353931]; ONECUT1 (BIND) [PMID 14988562]; OPTN (BioGRID) [PMID 33545068]; ORC1 (IntAct/BioGRID/HPRD) [PMID 11931757, 31160578].
CDK2 interacts with ORC2 (BIND/IntAct/BioGRID/HPRD) [PMID 11931757, 15232106]; P4HB (BioGRID) [PMID 21319273]; PA2G4 (BioGRID) [PMID 21319273]; PABPC1 (IntAct) [PMID 17353931]; PAFAH1B1 (BioGRID) [PMID 21319273]; PAFAH1B2 (BioGRID) [PMID 21319273]; PAICS (BioGRID) [PMID 21319273]; PARP1 (BioGRID) [PMID 21319273, 35831314]; PARP10 (IntAct/BioGRID) [PMID 26496610]; PCBP1 (BioGRID) [PMID 21319273]; PCBP2 (BioGRID) [PMID 21319273]; PCED1A (IntAct/BioGRID) [PMID 17353931]; PCMT1 (BioGRID) [PMID 21319273]; PCNA (IntAct/DIP/BioGRID/HPRD) [PMID 7903056, 8101826, 9545286, 10930425, 12361598, 21319273 and 6 more]; PDE4D (BioGRID) [PMID 21319273]; PDIA3 (BioGRID) [PMID 21319273]; PDIA4 (BioGRID) [PMID 21319273]; PDIA6 (BioGRID) [PMID 21319273]; PEBP1 (IntAct) [PMID 17353931]; PFN1 (BioGRID) [PMID 21319273]; PGAM5 (IntAct/BioGRID) [PMID 26496610]; PGD (BioGRID) [PMID 21319273]; PGK1 (BioGRID) [PMID 21319273]; PGR (BioGRID) [PMID 15601848, 21447625]; PGRMC1 (BioGRID) [PMID 31067491].
CDK2 interacts with PHB1 (BioGRID) [PMID 21319273]; PHB2 (BioGRID) [PMID 21319273, 25852190]; PHF8 (BioGRID) [PMID 33010150, 33961781]; PHGDH (BioGRID) [PMID 21319273]; PHLDA3 (IntAct/BioGRID) [PMID 21988832]; PIH1D1 (BioGRID) [PMID 28515276]; PIN1 (BioGRID/HPRD) [PMID 16223725]; PKM (BioGRID) [PMID 21319273]; PLA2G4A (BioGRID) [PMID 26303530]; PLEC (BioGRID) [PMID 21319273]; PLEKHA4 (BioGRID) [PMID 31091453]; PLEKHG2 (BioGRID) [PMID 33961781]; PML (IntAct/BioGRID) [PMID 21840486]; PNN (BioGRID) [PMID 21319273]; PNP (BioGRID) [PMID 21319273]; PODXL (BioGRID) [PMID 21319273]; POLA1 (BioGRID/HPRD) [PMID 10877824, 11259605, 35831314]; POLA2 (BioGRID) [PMID 35831314]; POLD1 (BioGRID/HPRD) [PMID 9545286, 35831314]; POLD2 (HPRD) [PMID 16479163]; POLL (BioGRID/HPRD) [PMID 16174846, 22370481]; POLR1G (BioGRID) [PMID 34079125]; POLR2A (BioGRID) [PMID 9311822]; POLR3H (IntAct/BioGRID) [PMID 26186194, 28514442, 33961781]; PPIA (BioGRID) [PMID 21319273].
CDK2 interacts with PPIB (BioGRID) [PMID 21319273]; PPM1B (BioGRID/HPRD) [PMID 10934208]; PPP1CA (IntAct/BioGRID) [PMID 17274640]; PPP1CB (IntAct/BioGRID) [PMID 26496610]; PPP1CC (IntAct/BioGRID) [PMID 17274640]; PPP1R12A (IntAct/BioGRID) [PMID 26496610]; PPP1R13L (HPRD) [PMID 12361598]; PPP2CA (BioGRID) [PMID 10934208, 16191191]; PPP2CB (HPRD) [PMID 11259605]; PRC1 (BioGRID/HPRD) [PMID 9885575]; PRDX1 (BioGRID) [PMID 21319273]; PRDX2 (BioGRID) [PMID 21319273]; PRDX3 (BioGRID) [PMID 21319273]; PRDX6 (BioGRID) [PMID 21319273, 36736316]; PRKAR1A (BioGRID/HPRD) [PMID 16582606]; PRKCH (BioGRID/HPRD) [PMID 11175348]; PRKDC (BioGRID) [PMID 21319273]; PRKN (BioGRID) [PMID 35256949, 35987950]; PRMT1 (BioGRID) [PMID 21319273]; PSAT1 (BioGRID) [PMID 21319273]; PSMA5 (BioGRID) [PMID 21319273]; PSMA6 (BioGRID) [PMID 21319273, 22158041]; PSMB6 (BioGRID) [PMID 21319273]; PSMC5 (BioGRID) [PMID 21319273]; PSMC6 (BioGRID) [PMID 21319273].
CDK2 interacts with PSMD11 (BioGRID) [PMID 21319273]; PSMD2 (BioGRID) [PMID 21319273]; PSMD3 (BioGRID) [PMID 21319273]; PSMD8 (BioGRID) [PMID 21319273]; PSMD9 (BioGRID) [PMID 12684681]; PTBP1 (BioGRID) [PMID 21319273]; PTBP3 (IntAct) [PMID 22575643]; PTHLH (HPRD) [PMID 10373465]; PTMA (BioGRID/HPRD) [PMID 11310559]; PTP4A3 (IntAct/BioGRID) [PMID 17353931]; PTPN14 (IntAct) [PMID 8553588]; PTPN2 (HPRD) [PMID 15030318]; PUF60 (BioGRID) [PMID 21319273]; QARS1 (BioGRID) [PMID 21319273]; RAB11B (BioGRID) [PMID 21319273]; RAB15 (BioGRID) [PMID 21319273]; RAB5C (IntAct/BioGRID) [PMID 21319273, 30300385]; RAC1 (BioGRID) [PMID 21319273]; RACK1 (BioGRID) [PMID 21319273]; RAD50 (BioGRID) [PMID 22231403]; RADIL (IntAct/BioGRID) [PMID 17353931]; RAI14 (IntAct/BioGRID) [PMID 26496610]; RAN (BioGRID) [PMID 21319273]; RANGAP1 (BioGRID) [PMID 15037602]; RAP1GDS1 (IntAct/BioGRID) [PMID 26496610].
CDK2 interacts with RARA (BioGRID) [PMID 11278991, 18243139]; RB1 (BIND/IntAct/BioGRID/HPRD) [PMID 8626527, 8647086, 8756624, 8943373, 9029153, 9053846 and 29 more]; RBL1 (IntAct/BioGRID/HPRD) [PMID 8230483, 8491188, 8643455, 9472014, 9891079, 10082561 and 11 more]; RBL2 (IntAct/BioGRID/HPRD) [PMID 9188854, 9472014, 9891079, 10825149, 17531812, 23455922 and 6 more]; RBM17 (BioGRID) [PMID 21319273]; RBM3 (BioGRID) [PMID 21319273]; RBM4 (BioGRID) [PMID 15159402]; RBM7 (IntAct/BioGRID) [PMID 26496610]; RBX1 (IntAct/BioGRID) [PMID 16209941, 35831314]; RCC2 (BioGRID) [PMID 21319273]; REC8 (BioGRID) [PMID 33961781]; RECQL4 (BioGRID) [PMID 29229926]; REL (BioGRID) [PMID 9731206]; RFC1 (BioGRID) [PMID 35831314]; RFC4 (BioGRID) [PMID 35831314]; RHOC (BioGRID) [PMID 21319273]; RIN3 (IntAct/BioGRID) [PMID 32552912]; RMDN1 (IntAct/BioGRID) [PMID 26496610]; RNF157 (BioGRID) [PMID 28655764]; ROBO1 (IntAct/BioGRID) [PMID 26496610]; RPA1 (BioGRID) [PMID 8397206, 20679368, 35831314]; RPA2 (BioGRID) [PMID 20679368, 35831314]; RPA3 (BioGRID) [PMID 35831314]; RPE (BioGRID) [PMID 26344197]; RPL10A (BioGRID) [PMID 21319273].
CDK2 interacts with RPL10L (BioGRID) [PMID 21319273]; RPL11 (BioGRID) [PMID 21319273]; RPL12 (BioGRID) [PMID 21319273]; RPL13 (BioGRID) [PMID 21319273]; RPL14 (BioGRID) [PMID 21319273]; RPL18 (BioGRID) [PMID 21319273]; RPL19 (BioGRID) [PMID 21319273]; RPL22 (BioGRID) [PMID 21319273]; RPL23 (BioGRID) [PMID 21319273]; RPL23A (BioGRID) [PMID 21319273]; RPL26 (BioGRID) [PMID 21319273]; RPL27 (BioGRID) [PMID 21319273]; RPL27A (BioGRID) [PMID 21319273]; RPL28 (BioGRID) [PMID 21319273]; RPL3 (BioGRID) [PMID 21319273]; RPL30 (BioGRID) [PMID 21319273]; RPL31 (BioGRID) [PMID 21319273]; RPL32 (BioGRID) [PMID 21319273]; RPL34 (BioGRID) [PMID 21319273]; RPL35 (BioGRID) [PMID 21319273]; RPL36 (BioGRID) [PMID 21319273]; RPL37 (BioGRID) [PMID 25852190]; RPL6 (BioGRID) [PMID 21319273]; RPL7 (BioGRID) [PMID 21319273]; RPL8 (BioGRID) [PMID 21319273].
CDK2 interacts with RPLP0 (BioGRID) [PMID 21319273]; RPLP2 (BioGRID) [PMID 21319273]; RPS10 (BioGRID) [PMID 21319273]; RPS11 (BioGRID) [PMID 21319273]; RPS12 (BioGRID) [PMID 21319273]; RPS13 (BioGRID) [PMID 21319273]; RPS14 (BioGRID) [PMID 21319273]; RPS15A (BioGRID) [PMID 21319273]; RPS16 (IntAct/BioGRID) [PMID 17353931, 21319273]; RPS17 (BioGRID) [PMID 21319273]; RPS18 (BioGRID) [PMID 21319273]; RPS19 (BioGRID) [PMID 21319273]; RPS2 (BioGRID) [PMID 21319273]; RPS20 (BioGRID) [PMID 21319273]; RPS21 (BioGRID) [PMID 21319273]; RPS23 (BioGRID) [PMID 21319273]; RPS24 (BioGRID) [PMID 21319273]; RPS27 (BioGRID) [PMID 21319273]; RPS27A (BioGRID) [PMID 21319273]; RPS28 (BioGRID) [PMID 21319273]; RPS3 (BioGRID) [PMID 21319273, 28521470]; RPS3A (BioGRID) [PMID 21319273]; RPS4X (BioGRID) [PMID 21319273]; RPS5 (BioGRID) [PMID 21319273]; RPS7 (BioGRID) [PMID 21319273].
CDK2 interacts with RPS8 (BioGRID) [PMID 21319273]; RPS9 (BioGRID) [PMID 21319273]; RRAS2 (BioGRID) [PMID 21319273]; RRM1 (BioGRID) [PMID 21319273]; RRN3 (BioGRID) [PMID 15004009]; S100A4 (IntAct/BioGRID) [PMID 26496610]; S100A6 (BioGRID) [PMID 21319273]; S100A8 (IntAct/BioGRID) [PMID 17353931, 21319273]; SAMHD1 (IntAct/BioGRID) [PMID 24623419, 27815502, 28514442, 33961781]; SAP18 (BioGRID) [PMID 21319273]; SARNP (BioGRID) [PMID 21319273]; SARS1 (BioGRID) [PMID 21319273]; SART3 (BioGRID) [PMID 21319273]; SCLY (BioGRID) [PMID 33961781]; SCML2 (IntAct/DIP) [PMID 24358021]; SCN5A (BioGRID) [PMID 23421998]; SEC16A (IntAct/BioGRID) [PMID 26496610]; SEC23A (BioGRID) [PMID 21319273]; SEMG1 (BioGRID) [PMID 21319273]; SEPTIN9 (IntAct/DIP) [PMID 24358021]; SERPINB9 (BioGRID) [PMID 21319273]; SERPINH1 (BioGRID) [PMID 21319273, 36736316]; SET (BioGRID) [PMID 21319273]; SF3B3 (BioGRID) [PMID 21319273]; SFPQ (BioGRID) [PMID 21319273].
CDK2 interacts with SHROOM3 (IntAct/BioGRID) [PMID 25852190]; SIRT1 (BioGRID) [PMID 34407842]; SIRT2 (BioGRID) [PMID 26303530]; SKP1 (IntAct/BioGRID) [PMID 7553852, 9636170, 16209941, 16979657, 23602568, 25852190 and 4 more]; SKP2 (IntAct/BioGRID/HPRD) [PMID 7553852, 9636170, 9858587, 10386600, 10559858, 16209941 and 16 more]; SLBP (BioGRID) [PMID 18490441, 27773672]; SLC25A3 (BioGRID) [PMID 21319273]; SLC25A4 (BioGRID) [PMID 21319273]; SMAD2 (BIND/BioGRID) [PMID 15241418]; SMAD3 (BIND/IntAct/BioGRID/HPRD) [PMID 15241418, 25241761]; SMARCA5 (BioGRID) [PMID 21319273]; SMC1A (BioGRID) [PMID 21319273]; SMC3 (BioGRID) [PMID 21319273]; SMC4 (BioGRID) [PMID 21319273]; SMTNL2 (IntAct/BioGRID) [PMID 28514442, 33961781]; SND1 (BioGRID) [PMID 21319273]; SNRPA (BioGRID) [PMID 21319273]; SNRPD2 (BioGRID) [PMID 21319273]; SNRPE (BioGRID) [PMID 21319273]; SNRPF (BioGRID) [PMID 21319273]; SNU13 (BioGRID) [PMID 21319273]; SORT1 (IntAct/BioGRID) [PMID 17353931, 26496610]; SP1 (BioGRID) [PMID 11598016]; SPDYA (BioGRID/HPRD) [PMID 11980914, 12839962, 12972555, 15574121, 16951407, 17671428 and 1 more]; SPDYC (BioGRID) [PMID 15574121, 33961781].
CDK2 interacts with SPDYE1 (BioGRID) [PMID 15574121]; SPDYE4 (IntAct) [PMID 35016035]; SPDYE7P (BioGRID) [PMID 33961781]; SPECC1L (IntAct/BioGRID) [PMID 26496610]; SPTAN1 (IntAct/BioGRID) [PMID 21319273, 26496610]; SPTBN1 (IntAct/BioGRID) [PMID 21319273, 26496610]; SQSTM1 (BioGRID) [PMID 36007335]; SRRM2 (BioGRID) [PMID 25852190]; SRSF7 (BioGRID) [PMID 21319273]; SSB (BioGRID) [PMID 21319273]; SSBP1 (BioGRID) [PMID 21319273]; SSR4 (BioGRID) [PMID 21319273]; ST13 (BioGRID) [PMID 21319273]; STAP1 (HPRD) [PMID 14615539]; STMN1 (BioGRID) [PMID 21319273]; STOML1 (IntAct/BioGRID) [PMID 23082202]; SUB1 (BioGRID) [PMID 21319273, 25852190]; SUMO2 (BioGRID) [PMID 32786267]; SUPT16H (BioGRID) [PMID 21319273]; SVIL (IntAct/BioGRID) [PMID 26496610]; SYNCRIP (IntAct/BioGRID) [PMID 26496610]; SYNPO (IntAct/BioGRID) [PMID 26496610]; TAF1 (BIND) [PMID 12808131]; TAF7 (IntAct/BioGRID) [PMID 26496610]; TAGLN (IntAct) [PMID 32774160].
CDK2 interacts with TAGLN2 (IntAct/BioGRID) [PMID 17353931, 21319273]; TALDO1 (BioGRID) [PMID 21319273]; TARS1 (BioGRID) [PMID 21319273]; TBCA (IntAct) [PMID 17353931]; TCEAL1 (BioGRID) [PMID 33961781]; TCOF1 (IntAct/BioGRID) [PMID 23455922]; TCP1 (BioGRID) [PMID 21319273]; TES (IntAct/BioGRID) [PMID 26496610]; TFDP1 (IntAct/BioGRID/HPRD) [PMID 9199321, 10082561, 25852190, 33961781]; TFDP2 (BioGRID) [PMID 33961781]; THAP11 (IntAct/BioGRID) [PMID 26496610]; TIGIT (BioGRID) [PMID 9840932, 11264176]; TIPARP (BioGRID) [PMID 35439318]; TKT (BioGRID) [PMID 21319273]; TLN1 (BioGRID) [PMID 21319273]; TMED10 (BioGRID) [PMID 21319273]; TMEM54 (BioGRID) [PMID 19829063]; TMOD1 (IntAct/BioGRID) [PMID 26496610]; TMOD3 (IntAct/BioGRID) [PMID 26496610]; TOP1 (BioGRID) [PMID 21319273, 35831314]; TOP1MT (IntAct/BioGRID) [PMID 26496610]; TP53 (IntAct/BioGRID/HPRD) [PMID 10884347, 19556892, 25241761]; TP73 (BioGRID/HPRD) [PMID 12676926]; TPI1 (BioGRID) [PMID 21319273]; TPM1 (IntAct/BioGRID) [PMID 26496610].
CDK2 interacts with TPM2 (IntAct/BioGRID) [PMID 26496610]; TPM3 (IntAct/BioGRID) [PMID 21319273, 26496610]; TPM4 (IntAct/BioGRID) [PMID 21319273, 26496610]; TPP2 (BioGRID) [PMID 21319273]; TPT1 (BioGRID) [PMID 21319273]; TRA2A (IntAct/BioGRID) [PMID 26496610]; TRDN (HPRD) [PMID 10846177]; TRIM21 (BioGRID) [PMID 21319273]; TRIM28 (BioGRID) [PMID 21319273]; TRIM67 (BioGRID) [PMID 36215168]; TSC22D1 (IntAct/BioGRID) [PMID 17353931]; TSPYL2 (BioGRID/HPRD) [PMID 11395479]; TTK (BioGRID) [PMID 9311822]; TTN (BioGRID) [PMID 21319273, 25852190]; TUBA1C (BioGRID) [PMID 21319273]; TUBB2A (BioGRID) [PMID 21319273]; TUBB4B (BioGRID) [PMID 21319273]; TUBG1 (BioGRID) [PMID 15670215]; TUFM (BioGRID) [PMID 21319273]; TXN (BioGRID) [PMID 21319273]; UBA1 (BioGRID) [PMID 21319273]; UBE2A (BioGRID/HPRD) [PMID 11953320]; UBE2H (BioGRID) [PMID 28162934]; UBE2I (BioGRID) [PMID 21319273]; UBE2M (IntAct/BioGRID) [PMID 17353931, 28581483].
CDK2 interacts with UBE2N (BioGRID) [PMID 21319273]; UBE2T (BioGRID) [PMID 28162934]; UBTF (BioGRID/HPRD) [PMID 10202152, 11698641]; UCHL1 (BioGRID) [PMID 21319273]; UGP2 (BioGRID) [PMID 21319273]; UHRF2 (IntAct/BioGRID/HPRD) [PMID 15178429, 21952639, 33876395]; UPF1 (BioGRID) [PMID 21319273]; URI1 (HPRD) [PMID 14615539]; USP3 (IntAct/DIP) [PMID 24358021]; USP37 (BioGRID) [PMID 21596315, 26299517]; USP7 (BioGRID) [PMID 21319273]; VARS1 (BioGRID) [PMID 21319273]; VAT1 (BioGRID) [PMID 21319273]; VCL (BioGRID) [PMID 21319273]; VCP (BioGRID) [PMID 21319273, 23443559]; VDAC1 (BioGRID) [PMID 21319273]; VDAC2 (BioGRID) [PMID 21319273]; VHL (IntAct/BioGRID) [PMID 17353931]; VIM (BioGRID) [PMID 21319273]; VPS35 (BioGRID) [PMID 21319273]; VPS39 (BioGRID) [PMID 21319273]; WARS2 (HPRD) [PMID 9632813]; WDR1 (BioGRID) [PMID 21319273]; WDR77 (BioGRID) [PMID 25852190]; WEE1 (BioGRID/HPRD) [PMID 7743995, 9268380, 19858290, 20360007].
CDK2 interacts with WRAP73 (IntAct/BioGRID) [PMID 17353931]; XRCC5 (BioGRID) [PMID 21319273]; XRCC6 (BioGRID) [PMID 15159402, 25852190, 27402161]; YARS1 (BioGRID) [PMID 21319273]; YBX3 (BioGRID) [PMID 25852190]; YEATS2 (IntAct/BioGRID) [PMID 26496610]; YWHAE (BioGRID) [PMID 21319273]; YWHAG (BioGRID) [PMID 21319273]; YWHAH (BioGRID) [PMID 21319273]; YWHAQ (BioGRID) [PMID 21319273]; YWHAZ (BioGRID) [PMID 21319273]; ZMYND11 (IntAct/BioGRID) [PMID 26496610].
CDK2 is in a complex with CCNA1 (IntAct/CORUM) [PMID 7969176, 14681455]; CCNA2 (IntAct/CORUM) [PMID 8475101, 12006500, 14681455, 16009130]; CCNB3 (IntAct) [PMID 14681455]; CCND1 (CORUM) [PMID 7903056]; CCNE1 (IntAct/CORUM) [PMID 8560263, 14681455, 15838514, 17409098]; CCNE2 (IntAct) [PMID 14681455, 15838514]; CDK1 (CORUM) [PMID 16009130]; CDKN1A (CORUM) [PMID 7903056]; CDKN1B (CORUM) [PMID 17409098]; CKS1B (CORUM) [PMID 17409098]; CUL1 (CORUM) [PMID 17409098]; E2F1 (CORUM) [PMID 7969176]; LIG1 (CORUM) [PMID 12006500]; PARP1 (CORUM) [PMID 12006500]; PCNA (CORUM) [PMID 7903056]; POLA1 (CORUM) [PMID 12006500]; POLA2 (CORUM) [PMID 12006500]; POLD1 (CORUM) [PMID 12006500]; POLE (CORUM) [PMID 12006500]; RBX1 (CORUM) [PMID 17409098]; RFC1 (CORUM) [PMID 12006500]; RFC2 (CORUM) [PMID 12006500]; RFC3 (CORUM) [PMID 12006500]; RFC4 (CORUM) [PMID 12006500]; RFC5 (CORUM) [PMID 12006500].
CDK2 is in a complex with RPA1 (CORUM) [PMID 12006500]; RPA2 (CORUM) [PMID 12006500]; RPA3 (CORUM) [PMID 12006500]; SKP1 (CORUM) [PMID 17409098]; SKP2 (CORUM) [PMID 17409098]; TFDP1 (CORUM) [PMID 7969176]; TOP1 (CORUM) [PMID 12006500].